purine nucleobase transmembrane transport
Aspergillus nidulans FGSC A4, Gene Ontology annotations

The process in which a purine nucleobase is transported across a membrane.

Identifier: GO:1904823
Parent terms: is a purine nucleobase transport; is a purine-containing compound transmembrane transport
Aspect: biological process
Evidence codes: IEA electronic annotation

Genes annotated directly (2):
- azgA (protein azgA): involved in, IEA
- uapC: involved in, IEA
